microRNA set: SELENOW
Species: Homo sapiens
Database: miEAA, miRTarBase mature

microRNAs (3):
- hsa-miR-125a-5p
- hsa-miR-4691-3p
- hsa-miR-6793-3p
